prothrombin gene mutation
Homo sapiens, DisGeNET, all sources

UMLS: C1260403
Class: Disease or Syndrome

Score 0.1 to 0.3 (2):
F5, MTHFR

Score below 0.1, mostly text-mined (21):
F2, PROC, COX8A, ABO, SERPINC1, CBS, CPD, ELF3, LPA, ATXN3, SERPINE1, PC, PLA2G1B, PLA2G2A, PLG, PROS1, THBD, PLA2G6, ASRGL1, IBD24, PGR-AS1
